Organism: Danio rerio
Source: Alliance of Genome Resources disease annotations
Evidence codes: IEA electronic annotation

Associated genes (26):
- adipoqa (adiponectin, C1Q and collagen domain containing, a): marker via orthology, IEA based on ADIPOQ (Hsa)
- adipoqb (adiponectin, C1Q and collagen domain containing, b): marker via orthology, IEA based on ADIPOQ (Hsa)
- cd28 (CD28 molecule): implicated via orthology, IEA based on CTLA4 (Hsa)
- dnase1 (deoxyribonuclease I): marker via orthology, IEA based on DNASE1 (Hsa)
- f2 (coagulation factor II, thrombin): implicated via orthology, IEA based on F2 (Hsa) | marker via orthology, IEA based on F2 (Hsa)
- fas (Fas cell surface death receptor): marker via orthology, IEA based on FAS (Hsa)
- hrasa (HRas proto-oncogene, GTPase a): implicated via orthology, IEA based on HRAS (Hsa)
- hrasb (HRas proto-oncogene, GTPase b): implicated via orthology, IEA based on HRAS (Hsa)
- il21 (interleukin 21): marker via orthology, IEA based on IL21 (Hsa)
- il4 (interleukin 4): marker via orthology, IEA based on IL4 (Hsa) | implicated via orthology, IEA based on IL4 (Hsa)
- mhc2d8.45b1 (major histocompatibility complex class II d8.45b1): implicated via orthology, IEA based on HLA-DQB1 (Hsa), HLA-DRB1 (Hsa); IEA based on HLA-DPB1 (Hsa), HLA-DRB1 (Hsa)
- mhc2dab (major histocompatibility complex class II DAB gene): implicated via orthology, IEA based on HLA-DQB1 (Hsa), HLA-DRB1 (Hsa); IEA based on HLA-DPB1 (Hsa), HLA-DRB1 (Hsa)
- mhc2dbb (major histocompatibility complex class II DBB gene): implicated via orthology, IEA based on HLA-DQB1 (Hsa), HLA-DRB1 (Hsa); IEA based on HLA-DPB1 (Hsa), HLA-DRB1 (Hsa)
- mhc2dcb (major histocompatibility complex class II DCB gene): implicated via orthology, IEA based on HLA-DQB1 (Hsa), HLA-DRB1 (Hsa); IEA based on HLA-DPB1 (Hsa), HLA-DRB1 (Hsa)
- mhc2dgb (major histocompatibility complex class II DGB gene): implicated via orthology, IEA based on HLA-DPB1 (Hsa), HLA-DRB1 (Hsa); IEA based on HLA-DQB1 (Hsa), HLA-DRB1 (Hsa)
- pdia3 (protein disulfide isomerase family A, member 3): implicated via orthology, IEA based on PDIA3 (Hsa), Pdia3 (Rno)
- pdia7 (protein disulfide isomerase family A, member 7): implicated via orthology, IEA based on PDIA3 (Hsa)
- stat4 (signal transducer and activator of transcription 4): implicated via orthology, IEA based on STAT4 (Hsa)
- tnfa (tumor necrosis factor a (TNF superfamily, member 2)): marker via orthology, IEA based on TNF (Hsa)
- tnfb (tumor necrosis factor b (TNF superfamily, member 2)): marker via orthology, IEA based on TNF (Hsa)
- vdra (vitamin D receptor a): implicated via orthology, IEA based on VDR (Hsa)
- vdrb (vitamin D receptor b): implicated via orthology, IEA based on VDR (Hsa)
- vegfaa (vascular endothelial growth factor Aa): marker via orthology, IEA based on VEGFA (Hsa)
- vegfab (vascular endothelial growth factor Ab): marker via orthology, IEA based on VEGFA (Hsa)
- zfhx3a (zinc finger homeobox 3a): marker via orthology, IEA based on ZFHX3 (Hsa)
- zfhx3b (zinc finger homeobox 3b): marker via orthology, IEA based on ZFHX3 (Hsa)

Disease: autoimmune hepatitis
An autoimmune disease of gastrointestinal tract that results in inflammation located in liver caused by the body's immune system attacking the liver cells.
Identifier: DOID:2048
Synonyms: autoimmune chronic active hepatitis; autoimmune chronic hepatitides; Autoimmune Chronic Hepatitis; autoimmune hepatitides; autoimmune hepatitis with centrilobular necrosis
Parent terms: is a autoimmune disease of gastrointestinal tract; is a Chronic Hepatitis
